# ENDOMETRIAL ENDOMETRIOID CARCINOMA

Organism: Homo sapiens
Source: Enrichr library GWAS Catalog 2025
Set type: genes mapped to variants associated with a trait
Resource: https://www.ebi.ac.uk/gwas

Genes (9):
AKT1, BMF, CYP19A1, HEY2, HNF1B, KLF12, MYC, NCOA7, SIVA1
